Organism: Homo sapiens
Source: DisGeNET, all sources
Class: Disease or Syndrome

Score below 0.1, mostly text-mined (7):
CRP, IL10, IL12B, SERPINF2, ABCB6, PTPRVP, SPESP1

Disease: Fungemia
UMLS: C0085082
